rectal benign neoplasm
Drosophila melanogaster, Alliance of Genome Resources disease annotations

An intestinal benign neoplasm located in the rectum.

Identifier: DOID:1984
Synonyms: neoplasm of rectum; rectal neoplasm; rectal neoplasms; rectal tumor; rectal tumors; rectum neoplasm
Parent terms: is a intestinal benign neoplasm; is a Colorectal Neoplasms
Evidence codes: IEA electronic annotation

Associated genes (5):
- bsk (basket): implicated via orthology, IEA based on MAPK8 (Hsa)
- CG7560 (uncharacterized protein): implicated via orthology, IEA based on MTHFR (Hsa)
- kay (kayak): marker via orthology, IEA based on FOS (Hsa)
- WDR79 (WD repeat domain 79): marker via orthology, IEA based on WRAP53 (Hsa)
- Pi3K92E (Phosphatidylinositol 3-kinase 92E): marker via orthology, IEA based on PIK3CB (Hsa)
